Organism: Homo sapiens
Source: Harmonizome dataset DisGeNET Gene-Disease Associations
Set type: disease
Association: gene-disease associations curated from genetic association studies
Measurement: genetic association by data aggregation from genome-wide association and other genetic association studies

Genes (10):
- COASY (Coenzyme A synthase)
- NDUFS2 (NADH:ubiquinone oxidoreductase core subunit S2)
- SCO2 (synthesis of cytochrome C oxidase 2)
- SCP2 (sterol carrier protein 2)
- NDUFB8 (NADH:ubiquinone oxidoreductase subunit B8)
- TUBB3 (tubulin beta 3 class III)
- NDUFAF3 (NADH:ubiquinone oxidoreductase complex assembly factor 3)
- SURF1 (SURF1 cytochrome c oxidase assembly factor)
- SETD5 (SET domain containing 5)
- RANBP2 (RAN binding protein 2)

Set: Abnormality Of Thalamus Morphology
An abnormality of the thalamus. (Human Phenotype Ontology, HP_0010663)
Link: https://www.disgenet.org/browser/0/1/0/C4021243
